3MC syndrome 3
Danio rerio, Alliance of Genome Resources disease annotations

A 3MC syndrome that has material basis in a compound heterozygous mutation in the COLEC10 gene on chromosome 8q24.

Identifier: DOID:0060577
Synonyms: 3MC3; COLEC10-RELATED CONDITION; facial clefting syndrome, Gypsy type; Malpuech facial clefting syndrome; Malpuech syndrome
Parent terms: is a 3MC syndrome; is a congenital heart disease; is a Developmental Disabilities
Evidence codes: IEA electronic annotation

Associated genes (1):
- colec10 (collectin subfamily member 10): implicated via orthology, IEA based on COLEC10 (Hsa)
